Organism: Saccharomyces cerevisiae S288C
Source: Gene Ontology annotations
Aspect: cellular component
Evidence codes: IBA biological aspect of ancestor; IPI physical interaction

Genes annotated directly (3):
- IPT1 (inositolphosphotransferase): part of, IBA
- AUR1: part of, IPI PMID:19726565; IPI with KEI1 PMID:19726565; IBA
- KEI1 (Kei1p): part of, IPI PMID:19726565; IPI with AUR1 PMID:19726565; IBA

GO term: inositol phosphoceramide synthase complex
A protein complex that possesses inositol phosphoceramide synthase activity and contains a catalytic subunit and a regulatory subunit (Aur1p and Kei1p, respectively, in Saccharomyces).
Identifier: GO:0070916
Synonyms: IPC synthase complex
Parent terms: is a transferase complex; part of Golgi apparatus
